# PLA2G4C

Organism: Homo sapiens
Source: Harmonizome dataset Pathway Commons Protein-Protein Interactions
Set type: interacting protein
Association: protein-protein associations from low-throughput or high-throughput protein-protein interaction data
Measurement: association by data aggregation

phospholipase A2, group IVC (cytosolic, calcium-independent). This gene encodes a protein which is a member of the phospholipase A2 enzyme family which hydrolyzes glycerophospholipids to produce free fatty acids and lysophospholipids, both of which serve as precursors in the production of signaling molecules. The encoded protein has been shown to be a calcium-independent and membrane bound enzyme. Multiple transcript variants encoding different isoforms have been found for this gene. [provided by RefSeq, Apr 2009] (NCBI Entrez Gene Database, 8605)

Genes (7):
APP, ITPR1, ITPR2, ITPR3, MAPK1, MAPK3, S100A10

Link: http://www.ncbi.nlm.nih.gov/gene/8605
